Noc2p-Noc3p complex
Mus musculus, Gene Ontology annotations

A heterodimer associated with 66S preribosomes; predominantly nucleoplasmic, but also locates to the nucleolus; involved in ribosomal large subunit biogenesis.

Identifier: GO:0030691
Parent terms: is a Noc complex; part of preribosome, large subunit precursor
Aspect: cellular component
Evidence codes: IBA biological aspect of ancestor

Genes annotated directly (1):
- Noc2l (NOC2 like nucleolar associated transcriptional repressor): part of, IBA
